Joubert syndrome 40
Homo sapiens, Rat Genome Database disease ontology annotations

A Joubert syndrome that is characterized by developmental delay, postaxial polydactyly, subtle midline notching or clefting of the upper lip, hypotonia, and the 'molar tooth sign' on brain imaging and that has material basis in compound heterozygous mutation in the IFT74 gene on chromosome 9p21.2.

Identifier: DOID:0061343
Synonyms: JBTS40
Parent terms: is a Joubert syndrome
Evidence codes: IAGP association of genotype and phenotype

Genes annotated directly (1):
- IFT74 (intraflagellar transport 74): IAGP from ClinVar; IAGP from OMIM; IAGP from ClinVar PMID:25741868; 2 more
